Organism: Mus musculus
Source: miEAA, GO Annotations indirect mature

microRNAs (13):
- mmu-miR-301b-3p
- mmu-miR-466o-3p
- mmu-miR-1960
- mmu-miR-466m-3p
- mmu-miR-15a-5p
- mmu-miR-155-5p
- mmu-miR-128-3p
- mmu-miR-466f-3p
- mmu-miR-17-5p
- mmu-miR-466i-3p
- mmu-miR-124-3p
- mmu-miR-329-3p
- mmu-miR-362-3p

microRNA set: negative regulation of response to endoplasmic reticulum stress (GO:1903573)
